Organism: Mus musculus
Source: Enrichr
Each entry lists genes associated with a phenotype.

MP:0012732 abnormal perineural vascular plexus morphology: Zmiz1, Adgra2, Pik3ca, Flt4
MP:0012737 abnormal primary polar body morphology: Mos, Nos3, Ptgs2
MP:0012739 abnormal anterior primitive streak morphology: Crb2, Eomes, Zic3, Foxh1, Mixl1
MP:0012740 abnormal posterior primitive streak morphology: Yap1, Bmp4, Fgfr1
MP:0012757 abnormal cranial neural crest cell migration: Efnb2, Zeb2, Tcof1, Efnb1
MP:0012764 increased alpha-beta T cell number: ZNF266, Ndufb8, Tmem127, Duoxa2, Pepd
MP:0012765 decreased alpha-beta T cell number: Nxn, Cxcr2, Gmds, Clpp, Ap4e1, Ifnlr1, ZNF565, Dnase1l2
MP:0012767 increased KLRG1-positive NK cell number: Setd5, Slc25a28, Arhgef1, Nat10, Clpp, Bach2, Pepd
MP:0012768 decreased KLRG1-positive NK cell number: Bap1, Duoxa2, Cnot4, Galnt18, Trappc9, Rbmx
MP:0012796 abnormal rhombomere 4 morphology: Hoxb1, Lmx1a, Hoxb2
MP:0012800 abnormal rhombomere 5 morphology: Lmx1a, Gbx2, Ldb1
MP:0013023 decreased Ly6C high monocyte number: Setd5, SULT1C3, Tmem127, Cert1, Slu7, Medag, Dcbld2
MP:0013025 increased Ly6C low monocyte number: Setd5, Dapk2, Tmem127, Clpp
MP:0013155 decreased KLRG1+ CD8 alpha beta T cell number: Col24a1, Irak1, H13, Golm2, Trmt2a, Ifnar1, Prrc2b
MP:0013164 abnormal forelimb bud morphology: Rdh10, Hand2, Osr1, Sp8, Vegfa, Vcl
MP:0013166 small forelimb buds: Mecom, Rdh10, Hand2, Aldh1a2
MP:0013168 absent hindlimb buds: Rbl2, Mecom, Aldh1a2, Sirt1
MP:0013176 abnormal tail position or orientation: Edaradd, Cited2, Kmt2a, Pax1, Fgfr3, Edar
MP:0013178 tail necrosis: Flg, Lbr, Smn1
MP:0013179 wavy tail: Mkx, Prickle1, Pax1
MP:0013182 increased spinal cord apoptosis: Lats2, Lig4, Rnf7, Zfp106
MP:0013203 abnormal primary cilium morphology: Cilk1, Dynll1, Atmin, Katnb1
MP:0013207 absent endoderm: Smarcc1, Gdf3, Cxxc1
MP:0013219 abnormal substantia nigra pars compacta morphology: Kcnj6, Prkn, Il6, Park7, Pitx3
MP:0013236 ovary degeneration: Msh5, Nbn, Brca2, Terb1
MP:0013237 abnormal skeletal muscle regeneration: CCL13, THUMPD3-AS1, Bex2, Col6a3, Capn6, Myod1, Dmd, Ptgs2
MP:0013245 abnormal lipid metabolism: Aldh3a2, Prdx3, Sox17, Lpcat3, Fmo5
MP:0013258 abnormal extracellular matrix morphology: Col1a1, Fkbp10, Pxdn, Setd7, Flnb, Bicd2
MP:0013264 tongue ankylosis: Tbx22, Fgf10, Lgr5
MP:0013283 failure of ventral body wall closure: Bmp4, Flrt3, Calr
MP:0013307 increased adrenal gland weight: Wwox, Cyp27a1, Crh, Ppargc1a
MP:0013317 abnormal seminal vesicle development: Kiss1, Hoxa10, Lactb2, Bhlha15, Fgfr2
MP:0013318 abnormal branching involved in seminal vesicle morphogenesis: Gdf7, Hoxa13, Fgfr2
MP:0013320 dilated seminal vesicles: Kmt2e, Dmtf1, Lzts2
MP:0013337 abnormal adenohypophysis development: Sox3, Prop1, B4galt1, Sox2, Nkx2-1
MP:0013342 bifurcated Rathke's pouch: Sox3, Sox2, Tle5
MP:0013349 small Rathke's pouch: Rpgrip1l, Isl1, Pitx2
MP:0013352 abnormal Rathke's pouch apoptosis: Nog, Lhx3, Fgf10, Nkx2-1, Fgfr2
MP:0013375 abnormal sebocyte morphology: Acer1, Scd1, Krt10
MP:0013400 abnormal endometrial gland development: Lef1, Kpna1, Bmpr1b

Collection: MGI Mammalian Phenotype 2017
